# ML315 Analog

Organism: Homo sapiens
Source: Probes & Drugs

Targets (6):
- DYRK1A (dual specificity tyrosine phosphorylation regulated kinase 1A): biochemical pActivity 6.68
- CLK3 (CDC like kinase 3): biochemical pActivity 5.53
- CLK4 (CDC like kinase 4): biochemical pActivity 7.52
- DYRK1B (dual specificity tyrosine phosphorylation regulated kinase 1B): biochemical pActivity 6.9
- CLK2 (CDC like kinase 2): biochemical pActivity 6.72
- CLK1 (CDC like kinase 1): biochemical pActivity 7.78
